# Zfp697

Organism: Mus musculus
Source: miEAA, miRTarBase mature

microRNAs (7):
mmu-miR-1195, mmu-miR-139-5p, mmu-miR-24-3p, mmu-miR-297a-5p, mmu-miR-3089-5p, mmu-miR-340-5p, mmu-miR-804
